# PMC7674452-41598 2020 76891 MOESM1 ESM.xlsx-Enrichment Down-Reg genes-Unnamed 27

Organism: Homo sapiens
Source: Enrichr library Rummagene signatures
Set type: gene sets mined from supplementary tables of open-access papers
Resource: https://rummagene.com/

Labelled down (17):
FGF13, SYNJ1, B4GALT5, GNB1, DYNC1I1, DNM3, ZW10, ATP1B1, NDUFA2, UBE2V2, RNMT, GNB5, ILF3, KRAS, CDK5R1, TUBA4A, ITPR1

Study: PMC7674452
